# 2S,4R-4-Methylglutamate

Organism: Homo sapiens
Source: DSigDB
Evidence: PubChem bioassay activity

Targets (1):
- CYP1A2 (cytochrome P450 family 1 subfamily A member 2)
